# TG(18:1(11Z)/22:2(13Z,16Z)/18:4(6Z,9Z,12Z,15Z))

Organism: Homo sapiens
Source: Harmonizome dataset HMDB Metabolites of Enzymes
Set type: metabolite
Association: protein-metabolite associations by manual literature curation
Measurement: association by literature curation

Genes (34):
- APOA1 (apolipoprotein A1)
- APOA4 (apolipoprotein A4)
- APOA5 (apolipoprotein A5)
- APOB (apolipoprotein B)
- APOC3 (apolipoprotein C3)
- APOE (apolipoprotein E)
- CD36 (CD36 molecule (CD36 blood group))
- CEL (carboxyl ester lipase)
- CES1 (carboxylesterase 1)
- CETP (cholesteryl ester transfer protein)
- CPT1A (carnitine palmitoyltransferase 1A)
- CPT1B (carnitine palmitoyltransferase 1B)
- CPT2 (carnitine palmitoyltransferase 2)
- DGAT1 (diacylglycerol O-acyltransferase 1)
- DGAT2 (diacylglycerol O-acyltransferase 2)
- LIPA (lipase A, lysosomal acid type)
- LIPC (lipase C, hepatic type)
- LIPE (lipase E, hormone sensitive type)
- LIPF (lipase F, gastric type)
- LIPG (lipase G, endothelial type)
- LPL (lipoprotein lipase)
- MGLL (monoglyceride lipase)
- MOGAT1 (monoacylglycerol O-acyltransferase 1)
- MOGAT2 (monoacylglycerol O-acyltransferase 2)
- MOGAT3 (monoacylglycerol O-acyltransferase 3)
- MTTP (microsomal triglyceride transfer protein)
- P4HB (prolyl 4-hydroxylase subunit beta)
- PLB1 (phospholipase B1)
- PNLIP (pancreatic lipase)
- PNLIPRP1 (pancreatic lipase related protein 1)
- PNLIPRP2 (pancreatic lipase related protein 2 (gene/pseudogene))
- PNPLA3 (patatin like domain 3, 1-acylglycerol-3-phosphate O-acyltransferase)
- PNPLA4 (patatin like domain 4, phospholipase and triacylglycerol lipase)
- SLC27A1 (solute carrier family 27 member 1)

Link: http://www.hmdb.ca/metabolites/HMDB49507
